Gene set: SUPT20H
Species: Homo sapiens
Database: Harmonizome dataset Pathway Commons Protein-Protein Interactions
Description: suppressor of Ty 20 homolog (S. cerevisiae).  (NCBI Entrez Gene Database, 55578)
Link: http://www.ncbi.nlm.nih.gov/gene/55578
Set type: interacting protein
Association: protein-protein associations from low-throughput or high-throughput protein-protein interaction data
Measurement: association by data aggregation

Genes (38):
ENY2 ATXN7L2 TRRAP MAPK14 ATXN7L3B TAF6L TAF10 TAF5L KAT2A UBQLN4 TADA2B H3C15 AASDHPPT ATG9A STAT3 DR1 H3C2 USP27X CNOT1 SGF29 KLHL23 TAF9 PREPL ATXN1 TADA1
SIRT1 SND1 KIF7 CNOT10 ATXN7L3 POFUT2 HECW2 MAPK1 USP22 DEDD SUPT3H SUPT7L TADA3
